Transcription factor: PRRX2 (paired related homeobox 2)
Species: Homo sapiens
Database: ChEA3 tissue library, ovary
Content: genes co-expressed with the factor in samples of this tissue

Co-expressed genes (300):
GPRC5B, FOXD4, KCNQ4, LRRC4B, RP11-697E2.12, NRXN2, MXRA5Y, C1QL4, RBMXL3, ALX4, CMTM5, GPR20, ARX, RP11-496I2.7, PCDH8, FOXP4, MAFIP, VWFP1, RP11-736N17.11, VASN, RPL5P7, FOXD4L1, ADRA1D, AC009336.19, TRIL,
CENPVL1, RP11-141O19.1, ZBED1P1, ROR2, TMEM132E, ATP2B3, PCDHA1, PCDHA2, AC112497.1, LRRTM1, SLC22A12, SIX6, KCNC1, RP1-161N10.1, KCP, VPS37D, RP11-460E7.8, TPBGL, CENPVL3, VAX2, SEMA3G, ASB12, C1QTNF4, RP13-395E19.2, MAG,
FAM181A, GARS1P1, ZNF786, SLC8A2, RP11-505O17.1, SPSB3, RP11-670N15.2, WDR25, GLI2, TECPR2, RPL36P18, BRI3P1, DNAAF5, MATN4, RIPPLY1, NHLRC4, RAX2, SLC18A3, MED12, SLIT1, NOTCH3, CCDC78, AP002884.2, AC007389.1, TCEA2,
WDR86, IRF2BPL, CASKIN1, ALK, HOXD11, TSSK2, MAMLD1, PCDHB18P, ZNF648, TNRC18, MAPK8IP3, RP11-325L12.3, ZNF425, NTHL1, FLRT1, KCND3, ARHGEF17, PRRT4, GLIS2, CD248, FZD2, TSC2, GRK1, KCNG3, RTN4R,
HOXD9, CTNNA2, SPATA25, GPR148, CHRNA1, MEX3A, RP11-46I1.2, CACNG5, ZNF618, TMEM121B, CGB1, PAX2, RP11-644F5.12, PCDHA7, RP11-795J1.2, PTP4A1P2, ARMC5, NAA60, LGI3, SYS1, EBLN1, RP11-335E8.1, DVL3, CTB-180A7.8, RP11-49P4.7,
KCNH2, LCN10, GSTP1P1, HS6ST1, EEF1B2P7, BTNL2, USH1G, ST8SIA2, LLGL1, NTN3, LRIG1, HOXD13, CDKN1C, FGFR1, GDF5, INTS1, SCN5A, EIF3IP1, RP11-293B20.2, GS1-111G14.1, LHX1, SLC7A3, RHBDL1, TCL1B, NMRK2,
ZBTB45P1, SSPOP, AP000593.5, RPTOR, OR2W2P, BTBD17, ZNF703, SLC50A1, CCDC71, ISYNA1, PTRH1, SLC16A5, GRM4, TCF7L1, ZBTB12, PDZD4, LRPAP1, ZNF205, MCCD1P2, RIBC1, WDR6, RP11-231C14.6, OTUB1, RP1-130G2.1, TBL2,
MYADML2, GM2AP1, CICP7, SCARF2, SV2B, FGF18, ABCB10P4, CPXM1, AC009517.2, AC012358.4, CTB-14A14.1, TMEM132A, RPS2P28, RP11-496I2.4, DUX4L32, FAM27E2, PDIA4, GPR45, GAS1, TTYH3, H4C10P, ABCD1P5, ELOB, HNRNPA1P9, LRRC3C,
FAM171A2, KRTCAP2, DTX1, ADAMTS10, PMVK, ZIC4, FZD5, B4GALNT4, WDR24, FGF17, PYY, RXFP1, KCNF1, TAS2R2, FOXO3B, CDR2L, H3C6, AC004840.8, CYP26B1, SLC7A8, PDK2, AC010975.2, TGFB3, AL034550.1, CHTF18,
SSH3, ZSCAN25, RP1-182O16.1, GPR135, KCNJ12, TELO2, LDB1, GPR27, PRDX2P4, DOC2B, WNT9A, SHISA3, CRB2, HS6ST1P1, CHRNG, VWF, WDR91, GOLGA2P8, DIO3, RP11-203P23.2, S100A7, PLEKHG4B, SLC25A29, DNASE1L2, EPHB3,
MGRN1, SLC60A1, TTYH2, CLCP1, TNNI3, LPIN3, RP11-291O7.1, CREBBP, BCAN, CH17-184J24.2, PLAC9, CILP2, PTPRS, U82695.9, LHFPL3, MTCO2P8, CXCL10, MLST8, DPYSL4, TLN2, PRKACG, DNPH1, PKD1P1, OR4E1, HLA-DPA2,
CPNE6, NRTN, KCNA5, AC130709.1, CSPG4P11, RP11-69A21.2, KRT25, PRKAR1B, DGLUCY, KLHDC8B, SLC25A3P1, KRABD3, KIRREL3, OCA2, PCGF2, TMEM108, NELL1, TBL3, AIP, PJA1, LY6G6C, TNRC18P2, TLE3, ALKBH4, RAB6B
